Set: A172
Species: Homo sapiens
Database: Harmonizome dataset CCLE Cell Line Gene Expression Profiles
Description: A immortal human brain-derived cell line cell that has the characteristics: Human cell line derived from glioblastoma. TKG0183(Deposited from Tohoku Univ.). (Cell Line Ontology, CLO_0050637)
Set type: cell line
Association: gene-cell line associations by differential expression of gene across cell lines
Measurement: gene expression by microarray

High expression (227):
LOC100506974 BEND2 SUCNR1 TAGLN2 KATNAL1 FBXW5 TNFSF4 NXPH2 SPDL1 MKX KIFAP3 GOLGA2 DCLK2 EDF1 ODAD2 LRRC17 ANGPTL7 RUFY2 DLGAP4 HS3ST3A1 NGEF DIRAS3 AK1 MPP7 GPM6A
TUBG2 MYH3 AKIP1 FSTL3 PODXL COL5A2 ZDHHC1 BAD NLGN4Y CPA1 SSNA1 LOC100499489 LHX9 NEFL CD81 TLE4 PCDHB3 LRRC4B ADRA1D SH3BP5L CLIC3 PARP3 FEZ2 SLC46A3 SPINK6
ZIC4 TBXA2R CLN8 DES RAD18 B3GNT9 PCLO TUBG1 NRBP1 UBTD1 ENG CETN2 GPR17 SNHG28 MSANTD3 S100A10 PDGFD HEMK2 CFAP45 TMEM203 ILK MBTPS2 PLXND1 ANKRD52 SHISA4
SMPD1 LETM2 TIGD6 SWI5 NES PRND NEK7 MYL2 PCDHB14 GALK1 HOXD11 CPPED1 SYNGR3 ARHGAP1 CD151 NPHP1 MBNL2 HOXD10 SYT11 KRTAP4-12 F8 NACAD MAN1B1 JPT1 CHST3
TUBB4B TBC1D17 LENG1 TMCC1 ZIC1 HECW1 MARCHF8 LMNA PTRH1 RASD2 MAP1LC3C BAIAP2 PCDHB10 MC4R SAP30L CCL17 C7orf25 ACOT9 HNMT PSMC2 FBN1 PEA15 PALM KIF1C PNMA1
NPDC1 FBXL2 KIF3C DONSON ROBO4 CTXN1 ACTR1A ECM1 SPARC SFXN3 NFIC TMEFF2 TDO2 NELFB JAZF1 RIC8A NOG LAPTM4A TCTN1 ATP6V1G3 SORBS3 BMP1 PHPT1 SARDH TPSG1
ACADVL HSPA5 LAMTOR2 MYL1 RFX2 AQP1 SLC6A2 LYPD6 PTPRR IQCE SMARCAL1 SOX18 SLC5A12 LOC100507642 HLCS SPTAN1 PALM2AKAP2 ADGRE5 JOSD2 WFDC10B RNF25 CEP89 KCMF1 SLC12A5 HAGH
CUEDC2 LINC02901 PGF TUBA3C DPYSL3 VAMP5 CRAT SPOPL LOC728392 IDS MAP3K2 TUSC1 IL18BP GASK1B MRAP2 GJC1 PCDH10 C16orf95 HOXD8 UAP1L1 CFAP119 ZNF446 FABP3 TFE3 RHOBTB1
SLC35A4 ERFE PSMD4 SMAD5 CD99L2 ACBD3 TXNDC9 CDK18 BBS10 SPRYD7 SH3GL1 PCDHB9 DPP7 NAGK FAM89B SH3GLB2 RGS5 VAMP7 TOR4A GNA11 TSEN34 PLXNA2 G6PC3 GPR161 SNHG9
SLN AP2M1

Low expression (219):
WDR11, FUBP3, GPR107, C12orf57, ABL1, ZNF232, ZSCAN29, SRSF8, NOP53, TFRC, ZNF32, STAMBP, TLE3, LYZL4, ST8SIA5, TMEM42, THOC2, RCHY1, RAPGEFL1, GNG8, ANKRD17, TRAV13-2, LINC01816, RBMXL1, CYP4F8,
EIF3H, GCN1, YDJC, PPCS, FBXO46, NF2, TM4SF20, RAPGEF1, SHH, POU1F1, NOA1, EYA3, KRT20, ASZ1, LY86-AS1, NKRF, KBTBD3, PRDX2, RNF139, SPAG11B, KIAA0319L, JMJD8, FIGNL1, ACMSD, UBE4A,
ANKRD33, CROCCP2, NFRKB, BRD7P3, YARS1, MAGEA8, C12orf60, NEK9, SRSF5, MMGT1, TMEM182, COQ8A, BBOX1, UPF3B, LINC00445, PTEN, BPI, ENOX2, TYW3, CHD7, MMD2, PEX26, CR1, TBC1D22B, TSPAN6,
TMCO6, ECE2, DDX25, HK2, RBMX2, HTR1B, ZNHIT6, LOC100506083, ERICH3, LMOD3, NDUFA9, CNGA4, NSMCE4A, CHCHD7, COL24A1, MIEF1, CNOT1, QPCTL, ZSCAN12P1, ANKS1A, TMED5, SRSF4, ZNF384, TXLNA, BASP1-AS1,
IL9, ZNF544, HPSE, BTBD6, PHACTR4, EPHB6, PATZ1, RBM28, PTER, CTH, GTF2B, LOC440117, TCF20, MGAM, AIFM1, ARG2, GSC2, FAM170B, THAP11, FBLN2, SNHG10, RBM19, CNNM1, UQCRC2, MCMDC2,
SRP54, ZPR1, TPCN2, BCO2, VRK2, CDKN1B, ABCA12, FBN3, CPSF1, TPPP2, SRRM1, MOGAT3, AGO3, GARIN2, BORCS5, POLR3G, RNF31, PCK2, CSPP1, SI, L2HGDH, POLR3B, CCNK, SEMG2, NUP54,
LINC00323, RBM15, DSCAML1, RPS6KA1, SLC25A5, GPR84, ZNF354A, ALPP, ERG28, ENKD1, PUM1, CELF6, ADPRHL1, ADAM30, HYAL6P, ERMP1, AIRIM, NIM1K, LOC100506274, STOML2, ADIPOR2, FUBP1, NAXD, EIF3L, LHCGR,
ENDOD1, FLJ40288, DAAM1, CCL8, FAM238C, RPF1, NRL, OTUD3, KLHL34, NSUN5, CFAP65, RNF32-DT, UBE3D, CST11, LETMD1, MYH7B, ZNF485, CSTF2, ZNF483, MARK3, SLC37A4, ARFGEF1, VPS13D, UBR5, ZFP69,
COPG2, CCNL2, LRRC66, GGA1, LOC100507462, OMA1, FMO5, XIAP, ZNF257, ZNF718, IFNLR1, CYB5A, ARK2C, TMEM216, ATF7IP, LOC100272217, CEPT1, KTN1, RPL8
